# receptor-erbb-2

Organism: Homo sapiens
Source: Harmonizome dataset Phosphosite Textmining Biological Term Annotations
Set type: biological term
Association: protein-biological term associations by occurrence of biological term in abstracts of publications describing phosphosite on protein
Measurement: association by text-mining

Genes (60):
- ABL1 (ABL proto-oncogene 1, non-receptor tyrosine kinase)
- ABL2 (ABL proto-oncogene 2, non-receptor tyrosine kinase)
- AKT1 (AKT serine/threonine kinase 1)
- AKT1S1 (AKT1 substrate 1)
- AKT2 (AKT serine/threonine kinase 2)
- AR (androgen receptor)
- ARHGAP5 (Rho GTPase activating protein 5)
- BAD (BCL2 associated agonist of cell death)
- BCAR1 (BCAR1 scaffold protein, Cas family member)
- CDC25C (cell division cycle 25C)
- CDK1 (cyclin dependent kinase 1)
- CDKN1A (cyclin dependent kinase inhibitor 1A)
- CDKN1B (cyclin dependent kinase inhibitor 1B)
- CDKN1C (cyclin dependent kinase inhibitor 1C)
- COPS6 (COP9 signalosome subunit 6)
- CREBBP (CREB binding lysine acetyltransferase)
- DOCK7 (dedicator of cytokinesis 7)
- EGFR (epidermal growth factor receptor)
- EIF4E (eukaryotic translation initiation factor 4E)
- EMD (emerin)
- ERBB2 (erb-b2 receptor tyrosine kinase 2)
- ERBB3 (erb-b2 receptor tyrosine kinase 3)
- ERBB4 (erb-b2 receptor tyrosine kinase 4)
- ESR1 (estrogen receptor 1)
- ESR2 (estrogen receptor 2)
- GSK3A (glycogen synthase kinase 3 alpha)
- GSK3B (glycogen synthase kinase 3 beta)
- JUN (Jun proto-oncogene, AP-1 transcription factor subunit)
- MAPK1 (mitogen-activated protein kinase 1)
- MAPK14 (mitogen-activated protein kinase 14)
- MAPK3 (mitogen-activated protein kinase 3)
- MAPK7 (mitogen-activated protein kinase 7)
- MDM2 (MDM2 proto-oncogene)
- MKNK1 (MAPK interacting serine/threonine kinase 1)
- MST1R (macrophage stimulating 1 receptor)
- NCOA3 (nuclear receptor coactivator 3)
- NFKBIA (NFKB inhibitor alpha)
- PA2G4 (proliferation-associated 2G4)
- PAK1 (p21 (RAC1) activated kinase 1)
- PDGFRB (platelet derived growth factor receptor beta)
- PGR (progesterone receptor)
- PIK3R1 (phosphoinositide-3-kinase regulatory subunit 1)
- PPP1CA (protein phosphatase 1 catalytic subunit alpha)
- PPP2CA (protein phosphatase 2 catalytic subunit alpha)
- PTK2 (protein tyrosine kinase 2)
- PTK2B (protein tyrosine kinase 2 beta)
- PTPN11 (protein tyrosine phosphatase non-receptor type 11)
- PTPRE (protein tyrosine phosphatase receptor type E)
- PXN (paxillin)
- RB1 (RB transcriptional corepressor 1)
- RBM17 (RNA binding motif protein 17)
- RPS6 (ribosomal protein S6)
- RPS6KA1 (ribosomal protein S6 kinase A1)
- SHC1 (SHC adaptor protein 1)
- SMAD2 (SMAD family member 2)
- SP1 (Sp1 transcription factor)
- SRC (SRC proto-oncogene, non-receptor tyrosine kinase)
- TGFBR1 (transforming growth factor beta receptor 1)
- TSC2 (TSC complex subunit 2)
- YBX1 (Y-box binding protein 1)
